Organism: Homo sapiens
Source: Enrichr library ARCHS4 TFs Coexp
Set type: genes whose expression correlates most with the named gene across public RNA-seq samples
Resource: http://amp.pharm.mssm.edu/archs4

Genes (299):
THUMPD1, SRP9, RANBP17, BRWD1, LIN7C, PUS7L, MTPAP, ATAD2B, C3orf70, RGPD6, ZNF518B, RP11-203I2.2, ODF2L, VPS13B, STRN3, LHFPL5, CNOT9, RSF1, TMEM106B, EYA3, TP53BP1, EPM2AIP1, HELB, TRAPPC2, NBEA,
THAP5, FAM171B, AGO3, RLF, LRRC40, IGFL4, GSTO2, PHACTR2, SRGAP2C, XRN1, CXADR, GDAP2, TRAPPC13, TULP4, CFAP69, SUGT1, CEP350, TOR1AIP2, INTU, PGAP1, XX-CR54.1, CCDC169, SOX11, ZBTB37, RNF2,
FUBP1, INO80D, KCNV1, SAMD8, ZNF292, LDHAL6CP, DNAH14, ASH1L, ZNF780A, MGA, NDUFA5, BCLAF1, ZNF555, ZNF91, DELEC1, CHD1, ZNF426, RAP2B, MDM4, CEP57, THAP1, GGNBP1, RP11-124L9.2, IAH1, AASDHPPT,
SRSF6, PHF3, RAB18, SBNO1, CSNK1A1, EFCAB5, N4BP2L2, CACUL1, CTD-2554C21.2, FAM228B, RAD52, ZNF264, ZBTB43, ETNK1, ANKRD10, GPHRA, ANKRD12, ZNF621, NEMF, UBE2W, BNIP2, TPTE2P2, INTS6, MARCKS, ZNF286A,
SEC22B, AQR, ZNF195, USP33, ESCO1, DPYSL2, UGGT2, MIER1, APC, DCP2, PPP1CB, RP11-777B9.1, SFT2D2, INSL6, MMS22L, ALG11, MAPK1IP1L, RIF1, MIDEAS, MRPL42, CAPZA1, ATRX, NHLRC2, MARCHF6, ASB3,
MKLN1, TRA2A, BAG4, CARMIL1, AP002962.1, SAR1B, ARID4A, SHPRH, PPP1R12A, CAMK2D, GNAI3, ANP32E, XRRA1, TTC3, EXOSC6, ZNF483, TSC22D2, TBL1XR1, BAZ2B, NAA15, PHC3, OLA1P3, ARID1B, MORC4, RP11-453N18.1,
DDHD1, HTRA4, ALG10B, MORF4L1, CALM2, ZFX, AMN1, SOX4, FRK, PTEN, ZNF37BP, ZNF611, TNRC6B, BLOC1S6, CCDC90B, CCDC144CP, SMU1, NF1, ZNF708, ACVR2A, KLF8, AEBP2, ZNF280B, CSRNP3, TFPI,
GTF2IP7, UBA6, CYP46A1, C12orf76, ARF6, FGF13, ZNF460, WSB1, BTF3L4, ZNF714, GALR1, WTAP, SSR1, ZDBF2, GPATCH2L, PDS5B, CEP15, AKAP9, MPHOSPH9, CCDC144A, TMEM209, GLIPR1L2, BCLAF3, BIRC6, PLEKHA5,
ADAM10, ARID2, GAN, USP37, CPEB4, ZNF814, PATE4, KIAA0586, MORF4L2, TAS2R12P, ANKRD36B, NPAP1, CDC42BPA, TEX35, HELZ, TBCK, ZNF254, RUFY2, PAFAH1B2, IBTK, SRSF3, LYSMD1, TRIP11, VEZT, ZNF37A,
ZDHHC15, DNAJC3, RLIM, SENP5, RAB21, SLFN12L, ANKRD20A3P, ATG12, TBC1D24, DST, ZNF644, LCLAT1, RP11-307A17.2, PHIP, DNTTIP2, RGPD5, RP11-646I6.3, TIGD1, DAAM1, PPP6R3, TSPYL1, ZNF207, RP11-749H20.3, HAPSTR1, RP11-611O2.3,
NAPG, SLC22A25, RBM39, LRRTM4, FNIP1, SMAD2, GPR22, ARID4B, SIRAL2, AKR1B15, ZNF529, RO60, STXBP4, SPATA6L, RPAP2, DCUN1D1, MBD5, EIF4E, CBX5, GPBP1, RP11-455G16.1, ANKRD36, RB1CC1, ZNF431, C6orf62,
RP4-635E18.9, PTBP2, LSM12, ZDHHC2, PUM2, TMTC3, PAN3, PSMD12, SAR1A, REV3L, CSTF1, ZNF891, FSIP2, TMEM33, NUP155, RP11-33B1.1, AFG2A, TLK1, ZNF562, ZNF121, SLC30A7, CASP2, RICTOR, C2orf92

Set: ZNF451 human tf ARCHS4 coexpression
